Organism: Rattus norvegicus
Source: Gene Ontology annotations
Aspect: molecular function
Evidence codes: IBA biological aspect of ancestor; IEA electronic annotation; ISO sequence orthology; ISS sequence or structural similarity

Genes annotated directly (1):
- Lhcgr: enables, IEA; ISS; IBA; ISO

GO term: luteinizing hormone receptor activity
Combining with luteinizing hormone (also called lutropin) to initiate a change in cell activity.
Identifier: GO:0004964
Synonyms: LH receptor; LHR; lutropin receptor
Parent terms: is a G protein-coupled receptor activity; is a protein-hormone receptor activity
